Organism: Homo sapiens
Source: Enrichr library ProteomicsDB 2020
Set type: proteins with high abundance in a cell line or tissue by mass spectrometry
Resource: https://www.proteomicsdb.org/

Genes (225):
HTRA1, LMTK2, KRT14, EIF1, MT2A, FIGNL1, TRERF1, LAMC2, FCER1G, RPS9, CAV2, CASZ1, NOTCH3, DDX3X, FERMT1, S100A2, ACTR6, CKS2, BRIP1, TMED7, ABLIM3, TBC1D22B, UBTD2, LATS1, SERPIND1,
PHF12, SLC9A1, CCDC85C, RPL5, KLHDC2, APPBP2, BCOR, GFRA1, USP40, SPA17, NINJ1, WLS, CLSPN, SNX14, SPPL2A, PRMT1, LAMB3, KAT6A, CHD7, NDEL1, PLXNA2, PALS1, ADAT1, LSM4, MPP2,
CP, RPL17, SLC7A2, USP33, TGFBR1, TNFRSF10A, TYW1, HEXIM1, GDPD3, S100A14, SERPINC1, ATAD2B, CTNNA2, EPC1, LYST, FBXO11, PHLDA2, UBE2G2, LRRC8E, NOL3, ABRACL, ANXA9, GTF2IRD1, TMEM40, CEP89,
FAIM, FAM111A, TNS4, KRT16, RPL22, CD59, RPL7, AMMECR1, SULF2, KRT6A, CAMLG, PPP1R14C, CSPP1, RPL14, BCCIP, TPD52L1, YY1AP1, HSD17B2, FAAP100, POP5, CCT7, NRBP1, PRSS23, RANGAP1, DSP,
ENOSF1, ELOF1, A2M, RIC1, TTC21B, RNH1, SACK1H, MAOA, SERPINB5, GLRX2, TTL, C9orf40, CBFA2T2, ANPEP, POLR1H, KIF23, ARHGAP39, RPS3, UBE2C, PPP1R13L, ADCK1, RXRA, MRPS17, MOB1A, HEATR6,
CDK17, MANSC1, SERINC3, ATP10B, RNF146, SACK1G, RPS6KA4, JARID2, NMD3, COL17A1, GPAM, RPS27, SEC14L2, TACSTD2, TYW3, TMEM181, GPS2, NTAQ1, CA12, CALB2, VANGL1, FOSL1, BOD1, SPRR1B, PSMD6,
ITIH1, SFRP1, HUS1, JCHAIN, RPL22L1, TIMP3, USP32, DST, CSNK1G3, WRAP73, SAR1B, KRT17, DNAJC15, TSKU, SMURF2, PKP3, BCAR3, SIK2, RNF121, POLI, DCUN1D4, SFN, TSPAN13, REST, RPL27A,
MGST1, LLPH, SHB, FEZ2, AREG, PTGES, IFT46, EIF3D, LAMA3, BTF3, EVI5, TMED3, UBE2A, SYTL2, PIGQ, S100A16, TNRC18, PLXNA4, RPL23, RNF139, PLEK2, LARP6, BARD1, BMI1, IGFBP5,
XDH, KRT5, TPCN1, PHF21A, TBX3, SREBF2, TNRC6C, RGL2, DSC3, TRIM29, RPL26L1, ITGB8, KIF7, ZFP36L2, TGFBI, AHDC1, AURKA, WWOX, FBP2, SLC25A36, TFAP2C, PZP, ANKRD50, AGAP2, ACTR8

Gene set: Breast MCF-10A BTO:0001939 MCF10a R3-1
